Organism: Homo sapiens
Source: Harmonizome dataset DISEASES Experimental Gene-Disease Association Evidence Scores
Set type: disease
Association: gene-disease associations by integrating evidence from experimental studies
Measurement: genetic association by data aggregation from genome-wide association and other genetic association studies

Genes (651):
SLC2A9, ABCG2, HLA-DRB1, CFB, EPDR1, BRD2, OPTN, HLA-DOB, ABHD16A, LY6G6F, GALNT3, HLA-C, PDZK1, SLC17A3, FAM3C, MEPE, SLC22A11, SLC44A4, LRP5, INHBC, CTNNB1, TRIM26, HROB, PBX2, IKZF1,
FUBP3, RNF5, HLA-DPA1, PSORS1C1, SKIC2, LBX1, JAG1, KCNMA1, KRTCAP2, TRIM46, SMG6, CIMIP6, EHMT2, ARID5B, MAP4K2, AKAP11, HNF4G, GPR19, HLF, A1CF, TET3, TREH, CLCN7, WNT4, AIF1,
AXIN1, UBE2L3, MPP7, CD80, SFMBT1, TRIM31, MARK3, ATAT1, VEGFA, HOXC6, HOXC4, RASGRP3, WNT16, DHH, NFKBIE, RPS6KA5, TRIM40, PSMB9, C6orf47, IDUA, IGF1R, NEU1, COLEC10, EIF3E, DNM3,
ZNF99, IL10, ZFP57, AFF3, ADGRG6, PML, POU5F1, PLD4, TNFSF11, SLC17A1, DUXA, HLA-E, IP6K3, MEF2C, C8orf34, TRIM15, UBE2Q2, OVOL1, WLS, HLA-A, CCR3, NME8, GPR141, PPP1R11, PSMB8,
ANXA3, BLTP3A, BAZ1B, KLHL42, PUS10, LY6G5C, RPS12, LEKR1, LTBR, MUCL3, KIF21B, SEM1, CDKN1B, ATXN2, DRAM1, RPP21, IL2RA, ANKRD55, C6orf15, HLA-DQA1, DOT1L, SLC15A4, R3HDM2, IL23R, CCR6,
DCDC1, SOX9, ITGAX, RIN3, XKR6, TMEM171, NRXN2, POLR1H, ERAP1, PXK, MAPT, SUPT3H, SF1, GPATCH1, RUNX3, INSIG2, HLA-DOA, KIAA0319L, PTTG1, ITGAM, TNFRSF11B, CPED1, PDXDC1, HLA-B, TNPO3,
DHX16, BAG6, HLA-G, CSF2, USF3, TRHR, NFKBIL1, SPATA31F1, FAM167A-AS1, BCL2L15, SPRED2, NOTCH4, REL, PDE2A, PSORS1C2, CCSER2, NUP205, NFAT5, EDIL3, CPN1, STAT4, LOC392787, SFRP4, MLN, GCKR,
SGK1, RREB1, KLRC4, PKDCC, CCDC170, TMEM263, ALDH7A1, ITPR3, ANAPC1, TNFAIP3, FMN2, SLC22A12, HSD17B8, CD40, ABCF1, PRKAG2, ARHGAP1, AIRE, GNL3, LYN, RTKN2, TNIP1, TFCP2L1, MICB, GPANK1,
MICA, ABCF2, AFF1, CARMIL1, BCAS3, STC1, ELF1, B3GNT1, ATP8A1, IER3, BLK, SLC16A9, CRHR1, CTLA4, PTPN2, SEC24B, SPTBN1, SOST, C2orf69, PRDM1, ADAMTS18, PADI4, CD83, ORC4, MCF2L,
UQCC2, ANO6, ESR1, WDFY4, CREBL2, LRRC18, PHF19, TNXB, KIFC1, HIP1, CCL27, JAZF1, OCA2, HDAC5, TNF, GLYAT, H2BC5, PRR14, RSPO3, PRMT2IP, WNT2, CCL21, MLXIP, ATF6B, BAZ1A,
RAP1A, PTPN22, MECOM, MACIR, ABT1, TREML4, PSMA4, C5, NFIA, LIN7C, MIMS1, SPSB1, CNTFR, FAM107A, TBKBP1, ZKSCAN4, ZC3H10, DUS4L, CDSN, HLA-DQA2, NKAPL, MCTP1, RIPOR2, HNF1A, COG5,
ZSCAN26, KIF5A, PYGM, PPP1R10, ANTXR2, LINC00208, HLA-DPB1, PRRT1, PPM1H, RIT2, SP7, CDH12, PRRC2A, MALRD1, GALNT18, CERS2, SOX5, RAB14, SLC25A43, INSR, MMEL1, BATF, TBC1D8, TIMMDC1, NMNAT2,
SCUBE1, CCNG2, CLSTN2, CDH7, NRXN1, QRICH2, GNL1, XKR9, TNKS, ICA1, TRPS1, MDGA2, ADGRV1, RYR2, NRG1, ENOX1, SLC7A1, OR2H1, SAMD9L, TRAF1, ADPGK, PDHX, APOM, COL11A2, HLA-DPB2,
JMJD1C, LTA, PGBD1, SLC6A11, LOC401324, ZNF689, REEP3, PTGER4, CTIF, ANKS1A, NR5A2, ZNF175, PLCL1, MAS1L, CPXM1, ZC3H12D, FAR1, OLIG3, PRKCH, TNFSF4, AGPAT5, PHACTR3, RPS18, GDAP1, HSPA1L,
B4GALT1, PDS5A, SOX6, OSBPL1A, ASB15, GRHL2, STXBP6, PAPOLA, ATG5, IRF5, RNASET2, CLEC16A, IL1R1, TIMP2, IL12A, N4BP1, OTUD7A, ZSCAN9, H1-3, ERC2, DLG2, BCOR, CKAP5, FCGR2A, ETFA,
FAM169BP, CLDN24, FRK, FGF5, PCDH15, CHL1, FADS2, ISG20, FADS1, PAX5, IBSP, MUC21, ETS1, RCHY1, MLLT3, CYP4F22, TOP2B, CCDC162P, ZPBP2, DOK6, FGFR2, NTN1, PJA2, COL25A1, GABARAPL3,
RBM38, DDA1, CRIP3, PRICKLE1, DDHD1, BTN2A1, GRIN2A, CD247, GRB10, CEP128, WHR1, CXCR4, IL6R, SLC22A7, IL1RAP, SNAPC4, DDX39B, PCM1, CYP2C8, CDH6, VTCN1, OR13C8, IL11RA, TGFBR3, KCNC2,
LMX1A, BICD1, NGLY1, SLC30A10, TNFRSF11A, CTNNBL1, ZNF165, SMIM21, IL2RB, BMS1, NRG3, LONRF2, ARHGEF3, IL21R, SLC30A1, UBE2E3, MC4R, NPY, GCH1, CAST, PARP4, ZNF518B, ZKSCAN8, TMEM182, SLC17A2,
TRIM27, CDH2, TBX5, PRKN, MGAT5, PDE3A, USP2, SLC10A2, UMOD, FRMD4B, LEF1, LOC399716, RPLP1, CTNNA3, UBXN4, HRH2, CEP43, DCLRE1C, CADM1, GAD1, PHACTR1, EGR2, DAXX, TBC1D5, PIGN,
ARID1B, MICAL3, CASKIN2, HK2, PLA2G4A, BMPR2, RBMS3, OR2B6, TAPBP, CNTNAP4, CNTNAP2, PLCB1, TMPO, CTNNA2, MAP2K6, KCNJ3, KLF7, SLC29A3, LEMD2, TMEM121, BTN1A1, SHF, POSTN, NTNG2, VAMP1,
SLC9A2, FGF14, GHR, PRL, CACNG4, KCNH8, UNC5C, KCNMB2, DNAI1, MYO18B, PDK1, UBASH3A, OR5V1, DAB2, CDK6, SLC1A7, SCG2, OLFML3, PRKCB, TBL1XR1, FTO, SLCO1C1, UHRF2, EHF, MAGI3,
LACC1, BLTP1, METTL6, MRPS31, IL12B, BTN3A3, UBR3, VSTM4, ZBTB38, SHISA9, PLD5, LAMC2, SIGLEC6, WDR1, OSBPL8, TAGAP, TENM2, ZRANB3, R3HDM1, BANK1, RBFOX2, LCT, ENHO, RGL1, SH2B3,
SLC71A2, SULT1C3, ADGRA1, ZMYM4, HSPA13, SLC48A1, SALL3, HMG20A, PAPOLG, GSN, DSCAM, APOBEC4, TRHDE, ALPL, FOXO1, GPX3, GALC, LYST, NCALD, PPP1R18, TUT7, LINC03041, HSPA14, RAB3GAP1, SCN10A,
EMILIN2, TNR, ZDBF2, SFTA2, TCOF1, SEZ6L2, DCSTAMP, RELCH, PARD3B, SMC2, OR4A15, PTPRJ, KIAA1217, ATE1, IKZF3, NRM, NEGR1, EIF4E3, CDNF, ARHGAP26, SAXO1, HLA-DMA, HSP90AA6P, NYAP2, SLC7A11,
ETV5, PHRF1, NAALADL2, TMC2, SLC17A8, ERBB4, AHR, CSF2RB, HPSE2, TBX20, C9orf152, RASSF8, DACH1, SHKBP1, FREM1, MMP16, CELF2, PTMAP5, BACH2, DEPDC5, PRSS16, TMEM135, YTHDC2, CALCOCO1, CD2,
FAM135B, GMPR, PADI2, PHTF1, PABPC4L, NPAT, RSBN1, CELSR2, MRPS6, MIA3, SMARCA4, CXCL12, WDR12, C12orf42, MTARC1, RCSD1, SLC22A3, COL4A2, CLEC14A, BAG3, PPP4R2, TENM1, LZTS1, SETBP1, ADAMTS7,
ZBTB17

Gene set: musculoskeletal system disease
A disease of anatomical entity that occurs in the muscular and/or skeletal system. (Human Disease Ontology, DOID_17)
